triphosphate
Homo sapiens, Harmonizome dataset GeneRIF Biological Term Annotations

Set type: biological term
Association: gene-biological term associations from literature-supported statements describing functions of genes
Measurement: association by literature curation

Genes (51):
- ABCA1 (ATP binding cassette subfamily A member 1)
- ABCG2 (ATP binding cassette subfamily G member 2 (JR blood group))
- ANXA5 (annexin A5)
- APP (amyloid beta precursor protein)
- ARF6 (ARF GTPase 6)
- ASIC3 (acid sensing ion channel subunit 3)
- ATRX (ATRX chromatin remodeler)
- C1GALT1C1 (C1GALT1 specific chaperone 1)
- CDK5 (cyclin dependent kinase 5)
- CFTR (CF transmembrane conductance regulator)
- EIF2AK2 (eukaryotic translation initiation factor 2 alpha kinase 2)
- ENTPD1 (ectonucleoside triphosphate diphosphohydrolase 1)
- FHIT (fragile histidine triad diadenosine triphosphatase)
- GCH1 (GTP cyclohydrolase 1)
- GFM1 (G elongation factor mitochondrial 1)
- HLA-G (major histocompatibility complex, class I, G)
- HMOX1 (heme oxygenase 1)
- HRAS (HRas proto-oncogene, GTPase)
- HTT (huntingtin)
- IL10 (interleukin 10)
- ITPA (inosine triphosphatase)
- MAN2C1 (mannosidase alpha class 2C member 1)
- MMP1 (matrix metallopeptidase 1)
- NPY (neuropeptide Y)
- NT5E (5'-nucleotidase ecto)
- P2RX1 (purinergic receptor P2X 1)
- P2RX5 (purinergic receptor P2X 5)
- P2RX7 (purinergic receptor P2X 7)
- P2RY1 (purinergic receptor P2Y1)
- P2RY2 (purinergic receptor P2Y2)
- PARN (poly(A)-specific ribonuclease)
- PFN1 (profilin 1)
- POLG (DNA polymerase gamma, catalytic subunit)
- PRIM1 (DNA primase subunit 1)
- PTEN (phosphatase and tensin homolog)
- RAB3A (RAB3A, member RAS oncogene family)
- RHOA (ras homolog family member A)
- RIGI (RNA sensor RIG-I)
- RRM2 (ribonucleotide reductase regulatory subunit M2)
- SAMHD1 (SAM and HD domain containing deoxynucleoside triphosphate triphosphohydrolase 1)
- SOD1 (superoxide dismutase 1)
- SRRM1 (serine and arginine repetitive matrix 1)
- SSTR2 (somatostatin receptor 2)
- TAP1 (transporter 1, ATP binding cassette subfamily B member)
- TAP2 (transporter 2, ATP binding cassette subfamily B member)
- TGM2 (transglutaminase 2)
- TGS1 (trimethylguanosine synthase 1)
- TK1 (thymidine kinase 1)
- TLR7 (toll like receptor 7)
- TPMT (thiopurine S-methyltransferase)
- UBE2I (ubiquitin conjugating enzyme E2 I)
